Organism: Saccharomyces cerevisiae
Source: YeastEnrichr library GO Biological Process 2018
Set type: genes annotated to a Gene Ontology biological process

Genes (18):
GIT1, SAM37, SEC14, CSR1, MDM12, UPS2, PDR16, TPC1, MDM10, MDM34, SFH5, PHO91, MDM35, UPS1, MMM1, MTM1, UPS3, PDR17

Set: organophosphate ester transport (GO:0015748)
